Disease: neurodevelopmental disorder with hearing loss, seizures, and brain abnormalities
Species: Homo sapiens
Database: Rat Genome Database disease ontology annotations
Description: An autosomal recessive disorder characterized by severe neurologic impairment including intellectual disability, intractable epilepsy, microcephaly, abnormal muscle tone, and sensorineural hearing loss.
Identifier: DOID:9004336
Synonyms: AFG2A-RELATED CONDITION; EHLMRS; epilepsy, hearing loss, and intellectual disability syndrome; Epilepsy, Hearing Loss, and Mental Retardation Syndrome; MICROCEPHALY-INTELLECTUAL DISABILITY-SENSORINEURAL HEARING LOSS-EPILEPSY-ABNORMAL MUSCLE TONE SYNDROME; NEDHSB
Parent terms: is a intellectual disability; is a epilepsy; is a syndrome; is a Hearing Loss
Evidence codes: IAGP association of genotype and phenotype

Genes annotated directly (1):
- AFG2A (AAA ATPase AFG2A): IAGP from ClinVar; IAGP from OMIM; IAGP from ClinVar PMID:16199547; 5 more
